GO term: multivesicular body membrane disassembly
Species: Candida albicans SC5314
Database: Gene Ontology annotations
Description: The controlled breakdown of the membranes of multivesicular bodies.
Identifier: GO:0034496
Synonyms: MVB membrane disassembly
Parent terms: is a membrane disassembly; part of multivesicular body organization
Aspect: biological process
Evidence codes: IBA biological aspect of ancestor

Genes annotated directly (1):
- ATG15 (triglyceride lipase): involved in, IBA
